Set: 17683518-193GeneTable
Species: Homo sapiens
Database: Harmonizome dataset GeneSigDB Published Gene Signatures
Study: PMID:17683518
Link: http://genesigdb.org/genesigdb/signaturedetail.jsp?signatureId=17683518-193GeneTable
Set type: PubMedID
Association: gene-PubMedID associations by PubMedID of publication reporting gene signature
Measurement: association by data aggregation

Genes (169):
RHOBTB2, JAG1, VPS13A, HLA-G, SDCBP, NID2, AP3S1, LPL, MT2A, RNF7, HTATSF1, CKS1B, CCN2, LTBP1, KTN1, GSTM3, BAMBI, NPY1R, COG2, MX1, SNU13, PDZK1, ATP1B1, SCGB1D2, CNN3,
ASPN, CTSB, PKMYT1, IFIT1, GMNN, PSME3, RNASE1, TFAP2B, FKBP3, S100P, IRX4, NAT1, CCN5, DDX46, RPL10, ATP5PO, EMILIN1, CDC42SE1, HOXB2, CYP2J2, QARS, ALDH2, ZMYND10, NUDT1, ABCC5,
CDH3, COXFA4, QDPR, ELOC, RABEP1, BIN3, MMP11, HMGN1, CHAD, TRADD, GOT2, ATIC, RBM5, IFI30, SERPINA3, SCUBE2, NUP133, APOD, ITM2B, TFF1, KLF2, FADS2, EPHX2, ANXA3, PDCD4,
TGFBI, HLA-DQB1, GNPAT, UQCRB, PRRX2, VWF, PCNP, SORL1, HLA-DPB1, PDE6B, LRP2, CTSZ, PSD3, ELOVL5, EGR1, NHERF2, TBCA, CCN1, LTF, RPL26L1, DUSP6, LIN7A, ATP5IF1, DHFR, TAF7,
SERPINA5, WFDC2, RPS15, ATP6V1B1, SLC27A5, ECHS1, CITED1, LAPTM4B, H3-3A, SLC25A15, TRAPPC4, RNF6, PIP, KIF13B, THAP4, LGALS1, DHRS2, TAGLN, PGR, OLFM1, NOP53, NPM1, RTCA, HMGB2, STXBP3,
COL11A1, FLNA, RPS9, OVOL1, HERC6, ZHX3, HMGCL, HSPB1, E2F1, FBN1, SIX1, CXCL14, SREBF1, GALNT3, WDR6, COX6C, SLC1A1, ZNF407, STK39, TOMM20, MAD2L1, SMARCC2, SLC16A5, SLC39A6, IGLL1,
PYCARD, RPL4, CDS1, ALDH9A1, KCNK1, NME7, SEC14L2, H2BC5, NDUFAB1, SNRPE, SCGB2A2, TBC1D13, KIFC1, AREG, FYB1, TFF3, CILP, UBE2C, RBM3
